Organism: Rattus norvegicus
Source: Rat Genome Database disease ontology annotations
Evidence codes: ISO sequence orthology

Genes annotated directly (1):
- Scn10a (sodium voltage-gated channel alpha subunit 10): ISO from OMIM; ISO from ClinVar PMID:23115331

Disease: familial episodic pain syndrome 2
A familial episodic pain syndrome characterized by adult-onset of paroxysmal pain mainly affecting the distal lower extremities that has material basis in heterozygous mutation in the SCN10A gene on chromosome 3p22.
Identifier: DOID:0111730
Synonyms: FEPS2
Parent terms: is a autosomal dominant disease; is a familial episodic pain syndrome
